Organism: Canis lupus familiaris
Source: Gene Ontology annotations
Aspect: biological process
Evidence codes: IEA electronic annotation; ISS sequence or structural similarity

Genes annotated directly (1):
- FOXI3 (forkhead box I3): involved in, ISS

Genes annotated directly: involved in, IEA (5):
FGF10, HAND2, EPHB3, FOXE1, FADD

Further genes annotated to more specific terms (2):
- AIRE (autoimmune regulator)
- FOXN1 (forkhead box N1)

GO term: thymus development
The process whose specific outcome is the progression of the thymus over time, from its formation to the mature structure. The thymus is a symmetric bi-lobed organ involved primarily in the differentiation of immature to mature T cells, with unique vascular, nervous, epithelial, and lymphoid cell components.
Identifier: GO:0048538
Parent terms: is a hematopoietic or lymphoid organ development; is a gland development
Child terms with annotated genes: thymus epithelium morphogenesis (2)
